# ZNF766 (zinc finger protein 766)

Organism: Homo sapiens
Source: ChEA3, ReMap ChIP-seq library
Content: genes near the strongest ChIP-seq peaks of the factor, merged over experiments

Putative targets (1012):
DFFA ZBTB14 PEX14 CHD4 MYCL NFE2 COPZ1 KDM7A-DT KDM7A TRIT1 PRAG1 RNU6-950P HNRNPA1 CBX5 HS3ST3A1 RNU6-797P CXCL2 CORT ARID4A C10orf53 EYA3 PDCD2 DUSP4 PTP4A3 CRADD
ST3GAL2 PLEKHF2 DAZAP1 FEM1A SMARCA4 TBX6 ZNF341-AS1 MIR4766 CDK5RAP2 FKBP8 BTRC SH3GL1 TYW2 P4HB AMN1 CHMP4B CYB5R4 SUMO2 H4C8 STAP2 CCDC174 UBE3C ADGRB3 MIR648 GRHL1
HTR5A TRIB3 SKIL ARMH4 PSMA3-AS1 CENPF PANK4 IGFL2-AS1 CLSTN1 LINC01134 BRD3 SCRT1 CTBP1-DT MIR4729 C1orf174 NDUFB2-AS1 RN7SL824P STRN3 SLC6A5 USF2 ARL1 SST MPND PPA2 ZRANB2
SUMO3 EPHA10 SLMAP ZRANB2-DT MIF4GD QRICH1 ALAS1 NPAS4 AKTIP CFAP107 RNA5SP60 KMT2B MIAT MAPKAPK2 SPAG9 NDUFAB1 CTBP1 RN7SL204P VAPA EZH1 LPAR5 LINC01768 TMEM164 INSM2 MAST1
FAM24A HTR5A-AS1 MIR10A FRS2 HOXB4 RIC1 CANT1 DRC10 PLAAT4 AP4S1 LINC00996 TPCN1 RNU6ATAC4P ZSCAN31 ADGRG5 CHAF1A RNU6-817P LIN28A RNU6-114P SNORA70J CYP4A22-AS1 LINC00853 AXDND1 ELP3 RNU6-317P
RNU6-777P NYNRIN PLEKHF1 UAP1L1 NAV2-AS3 NBEAL2 FZD5 ATP1A1-AS1 OPLAH C17orf58 RTBDN STAG2 ST3GAL1 LINC02545 SYNJ2-IT1 RN7SL128P ERMN DDR1-DT TMEM219 AQP1 MIR4779 SAFB2 DDR1 CDK19 MIR6846
LINC02474 ANXA2 HES5 EIF4H RNU6-1068P PPP2R2D KRTAP5-7 PYCR2 FTH1 CCR7 ZKSCAN3 SAPCD2 SAFB DLGAP3 SLC6A9 GUCA1B RCC1 SNHG3 CCDC12 SNX12 RN7SL339P YPEL3 SERPINB9 TAMALIN CDH1
BIRC2 CNR1 MED13L LSM1 POLR3E IGFL4 SLC25A17 BAG4 PKM AHCTF1 NDUFB2 ANKRD35 RN7SL277P LINC02022 MACC1 CADM3 LINC00958 GPRC5C GAMT RNU6-341P RNU6-23P SNORA73A LINC01258 COQ5 IMMT
RIPPLY2 MIR6890 MIR6741 BTG2 KRTAP5-8 CCPG1 PIERCE2 LYPD6B LMO2 BTG2-DT ACKR5 LINC01694 LINC01498 IGLV4-69 ZNF485 RNU6-487P RNF10 EIF3F PPP1R16B SNORA73B DCP1A MORC3 FAM131B RPS9 CCDC102A
ZNF852 NUGGC ABHD2 CLCN6 HEXB GGA3 SCGB1A1 C1orf116 ZNF572 SCARNA11 RN7SKP186 COX10-DT COX10 RNA5SP450 THOC5 UCA1-AS1 RN7SL124P MRPS7 MTHFR HMGCL DISC1-IT1 ATP6AP2 OTUD7B AP4B1 DCLRE1B
ZC3H18 FBXO42 ENC1 SZRD1 PDZK1IP1 MRPL35 RNU6-1321P DGAT1 NSMAF PFKFB2 RNU6-665P RNU6-761P C1D RNA5SP429 RN7SL182P DRC1 ARHGDIA KCNG1 ZYX NR4A1 AMMECR1-IT1 SNHG10 RNU2-59P C1QTNF1 RNU6-152P
SACK1A LAPTM5 VPS13D ZBTB38 PON2 HNRNPAB SMPD5 QARS PADI6 MAN1B1-DT LINC01585 CPLANE2 MAN1B1 TEX36 SCN10A NLRP10 AGO1 MIR624 TNFRSF8 UBE2D1 HAMP CHST11 SCARNA13 MIR6892 MRPS25
GLRX5 ZBTB32 MIR4773-1 H2BC10 PLOD1 TOR1B RNU6-348P RN7SKP174 LINC02372 RNU6-528P E2F3-IT1 PMM1 LEFTY2 MIR186 IER5 ITPR2 RNA5SP448 KIF13B RNU6-307P TCEA2 RNU4-41P UBE2E3 MAFTRR SOX18 LINC01988
CD47 KXD1 H3C8 ABCA9 SYT7 PPM1D MIR6813 NMT2 RASSF10 DHX35 GPR68 TKT NRSN2-AS1 MITF FAM53B-AS1 CATSPER3 UBE2I RNU4ATAC2P RAMP2 SERINC5 HIPK1 JPT1 KIR3DX1 MAP3K8 HIPK1-AS1
HMGN4 RHOBTB3 FCSK GIMAP8 LILRB3 ST6GALNAC2 LINC02370 BCAT2 HOXB5 LINC01424 UCA1 CACYBP NRSN2 CYTL1 RNU6-323P TEX21P LINC02257 RN7SL622P PPP4C C1QTNF1-AS1 UBE2G2 RN7SKP44 CSDC2 RMI2 SQLE
SNORA74C-1 B4GALT6 TMEM214 ARG2 SERPINB9P1 MIR603 RGS19 KRTAP5-9 RAD21 MIR3610 OPRL1 KCTD13 LEFTY1 CDC42BPA SYT2 NSMCE1 NIPSNAP1 SLC52A2 RAMP2-AS1 MTHFD2L MIR4775 RAD21-AS1 EXOSC4 C3orf86P CLLU1
IRAK1 MIR718 ZDHHC16 EXOSC1 OTUD5 CXCL3 RN7SKP225 MIR4640 RNY1P12 CATSPERQ MRPS10 TSEN34 MBOAT7 RNU6-722P ZNF362 ZBTB39 MIR6847 MKLN1 LINC-PINT SLC25A19 RNU6-1020P POR RN7SL88P MIR6848 LINC01259
MIR6794 RABGAP1L-IT1 LAIR2 RNU6ATAC27P CBR3-AS1 MIR6506 LSR PIAS3 SLC17A2 CLEC4OP KIAA2013 SLC16A1-AS1 RNA5SP386 FUCA1 SETBP1 MIR7-3 SLC16A1 UBA6-DT ENTPD2 UBA6 MIR148B LINC01215 HOXB-AS2 LKAAEAR1 LINC01732
MIR3202-1 FAM20B NCS1 GPAA1 PIM2 CCND3 LBH RGSL1 RNF130 TAF8 SACK1D LINC01999 GDPD3 LINC02902 SNORD38C GFPT2 OVCH1 ELL BEST1 INPP4A MAP3K7CL SYNJ2 OR10D3 LINC02373 MIR7-3HG
NUP85 DENND2A ARFGEF1 FBXL6 MIR3912 PRSS16 SPC25 SOCS1 EPM2AIP1 FER1L6-AS1 NPM1 E2F3 LCA5L MLH1 SH3BGR LINC00272 ACRBP TNFAIP6 GAPVD1 GHRHR MCM6 ADCK2 CRYBA4 ANKRD60 FAM194C
DHDDS MAG RNF139-DT NDUFS7 RNF139 RNU5F-4P CLLU1-AS1 USP12-AS1 LINC01344 RNU6-574P MIR6508 EDRF1 LINC02570 MTHFD1 BIRC3 ZNF239 RNF19B SENP5 GPR20 LINC01353 TRAPPC6B TRANK1 ZRANB1 ESR2 RN7SKP281
ST8SIA6 IGFLR1 LINC01975 MFAP3L PPP1R27 LRRC37A ACKR1 SVIL-AS1 CCT8 INMT IL22 RNASEH2A FAM53B SIGLEC11 IGFL1 AGBL5 TPK1 CLDN24 HOXB3 INSIG1 HOXB6 BCL2L15 ZNF445 MIR4632 DENND5B
TLR9 CRYBB1 MIATNB USP19 IL12B RNU6-141P MCRIP1 UBA52 IL4R LINC02318 FOXO4 ALDOA RALBP1 CLDN22 CRHR2 PSENEN RNU6-1256P SLC17A3 RDH16 RNU1-84P PLAAT2 RNU6-952P DENND5B-AS1 RNU7-175P U2AF1L4
PRXL2C RNU6-83P YOD1 PCED1B-AS1 SLC35A2 C20orf204 ETFBKMT HOXB-AS3 SNORA40C NPDC1 LGALS12 MIR628 TIMM23 RIF1 AADACL3 RNU6-205P NCOA4 MANEAL TNFRSF14 MIR6736 MED10 TXNDC2 ZNF32-AS3 TAOK2 RELL1
PNN PRAMEF12 VPS25 FICD MGA MIR4420 NBPF3 SPATA9 ANAPC11 HCG11 TMEM187 ITGA10 TEDDM1 FAM78B AIM2 RNU6-1331P TBP CADM3-AS1 HCFC1 STAR RNU5B-3P PRDX2 TNFRSF14-AS1 NFATC4 ALYREF
MAP4K3 RPS15 KCND1 SLC35B1 OSBPL6 MIR590 CAPN2 LIN37 LINC02275 PSMB1 GEMIN2 MAPK3 LGALS3BP NME1 ASB4 NME1-NME2 MIR1303 RNF125 ZRANB2-AS1 SLC1A7 GNRHR TIMM29 YIPF2 POLR3H FAM24B
ZBTB11-AS1 CPEB4 TMEM41B RTP2 TNRC18 KHNYN PTGER3 DOCK9 RNA5SP112 HCFC1-AS1 BCYRN1 USP12 MFN2 USP48 HOXB2 ZBTB11 OPA1-AS1 USP12-AS2 TOR1A MAGEA4 H2BC9 YPEL2 CYC1 RNU6-502P KRTAP5-10
RNA5SP331 RNU6-1243P DOCK9-DT ZNF683 AGBL5-AS1 TOR3A RN7SKP210 NOP2 DNAJB12 NUDT17 LILRA6 SLC25A37 CBLN3 RNU2-4P USP44 LINC02278 F2RL2 ALOX12 MYOD1 H3C7 HOXB-AS1 HECTD1 RNA5SP101 SACK1A-AS1 G6PC2
MMS19 TMC4 MIR4651 UBTD1 KIF4B PRIMPOL PARP6 CASP3 GTF2H4 ASH2L LYZL2 VARS2 CD300A MIR6780A RNA5SP244 PTH2R ZNF215 RNF6 SEC23A RN7SL744P RNU7-127P RNU7-164P C1orf167 TNP2 RNU6-1010P
DNAAF10 LINC00910 PIGH ARHGEF19 ADCK5 RBBP5 HOXB8 OR10H1 RNU6-146P GCNT1 DLGAP1-AS2 PNO1 CENPS ENTPD4 ZKSCAN7 RNU6-1115P LTV1 WNK4 RNU5E-4P RN7SKP173 SOX12 ALOX5 IPO7 CDH23 SNORA1B
CENPS-CORT CXCR5 RITA1 DDX54 EPHA1-AS1 PTGES RHBDD2 MRPL22 PGAM1 RRP12 MIR589 RPL32 ASAH1 OR10A3 GPX6 DMRTB1 TOM1L1 VTI1B TPSD1 ATP2A3 CXorf65 FSD1 RN7SL63P CHIT1 ZNF473
H4C7 SNORA48B EPHA1 VRK3 RN7SL649P RNU5E-1 GLUL CTBP1-AS PEX11B APC2 SNORA7A ASTN2-AS1 CASC23 TLCD3B NHP2 DOP1B MAPK9 BAIAP3 EIF4EBP1 FMOD LAMB2 LTA4H LAT2 NF2 FAM187B
EARS2 LINC01346 GRAMD2A PHYKPL SPON2 NPB PREX1 RN7SL390P FGF21 MRPS14 DPP7 TICAM1 UBFD1 HOOK2 LINC02391 FUT1 GPX5 UBLCP1 TWF2 PRM3 SLC29A3 RN7SL798P GEMIN5 TMIGD2 SNORD1A
UBE2QL1 MIR626 CMSS1 RTL9 POP5 EEF1A1 HNRNPA3 MAEA SNORD1B HSPB6 MIR4444-1 TOP3B HSD17B14 JUNB PROSER3 ZCCHC24 CASK-AS1 TAC3 OR2D3 RNU7-195P KANSL1 AMMECR1L ST6GALNAC1 TUB RNF138
LINC01169 MIR4427 KPNA2 ST8SIA6-AS1 LINC00243 FUT7 OR8G1 IGFL3 RNU6-991P PSTK C10orf88 GET1 LINC02414 C1orf122 TIMM17B MIR921 SEC23A-AS1 PPCDC BRD3OS PTPN22 MARK3 RNU6-1248P PQBP1 RPL24 ST13
NPPA-AS1 XPNPEP3 PCBP3 PRM2 ATP1A1 OR2B6 RNU6-1137P DDHD2 SNORD1C MAF1 METAP2 RNU1-7P ABT1 NME2 DFFB CEP104 IL2RG YRDC UPK1A-AS1 HSPA5 BLACE ASPHD1 MICAL3 PLAAT5 PALB2
DCTN5 CYP4A22 ERBIN DESI1 XRCC6 NPBWR2 TMEM217 USP20 POC1A GUCA1A MIR4645 AMOTL1 ANKDD1B SNHG16 CDC42EP5 MTPAP TBC1D22B REX1BD PELI3 ZNF32-AS1 DCUN1D3 ERI2 SEZ6L2 NRAV RNU1-58P
CCDC24 RN7SL418P MSMB RBCK1 DDIT4-AS1 MRPL11 AGBL5-IT1 ST3GAL5-AS1 LYRM1 RN7SL218P H4C6 HSF1 ST3GAL5 C9orf78 ZSCAN12 MIR4746 BOP1 MAPRE3 NENF MIR5684 MATN1 DLGAP1-AS1 ARL4D PRAMEF1 ABCA2
RBSN TMEM63A AARD RNU2-43P SDR39U1 MIR6729 LIX1L-AS1 ZNF32-AS2 WDR97 KLF3 LINC01485 MOCS1 GALE CCDC200 PPM1M DDIT4 SPRY1 SHARPIN DAPK2 EPCAM KLF3-AS1 RPL36 HOXB1 LINC01714 LINC02908
RBM8A NAT1 RNU6-877P STK32B HOXB9 DNAJB7 RNU1-56P PRM1 MIR4663 LINC01345 GPR176 PARP10 LENG1 LINC02176 LINC01689 KAT7 LINC01634 PODN IZUMO1 RNU6-753P SPATC1 TPST2 AGO3 OR10A6 DNASE2
SPZ1 LILRB5 CENPU FAM117A ING4 ZFP69B ZNF32 SLC29A2 ELOVL6 PKP2 MIR182 SCAND3
